# Clebopride

Organism: Homo sapiens
Source: DSigDB
Evidence: PubChem bioassay activity

Targets (2):
- CYP1A2 (cytochrome P450 family 1 subfamily A member 2)
- CYP2D6 (cytochrome P450 family 2 subfamily D member 6 (gene/pseudogene)): Potency 0.0126 uM
